Organism: Homo sapiens
Source: Harmonizome dataset GO Biological Process Annotations
Set type: biological process
Association: gene-biological process associations from curated gene annotations
Measurement: association by literature curation

Genes (93):
ACTR1A, ACTR1B, AP1B1, AP1G1, AP1M1, AP1M2, AP1S1, AP1S2, AP1S3, AP2A1, AP2A2, AP2B1, AP2M1, AP2S1, ARF1, CANX, CD74, CENPE, CLTA, CLTC, CTSD, CTSE, CTSF, CTSL, CTSS,
CTSV, DCTN1, DCTN2, DCTN3, DCTN4, DCTN5, DCTN6, DNM2, DYNC1H1, DYNC1I1, DYNC1I2, DYNC1LI2, DYNC2H1, DYNC2LI1, DYNLL1, DYNLL2, FCER1G, HLA-DMB, HLA-DOA, HLA-DOB, HLA-DPA1, HLA-DPB1, HLA-DQA2, HLA-DQB1, HLA-DQB2,
HLA-DRA, HLA-DRB1, HLA-DRB3, HLA-DRB4, HLA-DRB5, IFI30, KIF11, KIF15, KIF18A, KIF22, KIF23, KIF26A, KIF2A, KIF2B, KIF2C, KIF3A, KIF3B, KIF3C, KIF4A, KIF4B, KIF5A, KIFAP3, KLC1, KLC2, LGMN,
MARCHF1, MARCHF8, OSBPL1A, RAB7A, RACGAP1, RILP, SAR1B, SEC13, SEC23A, SEC24A, SEC24B, SEC24C, SEC24D, SEC31A, SH3GL2, SPTBN2, TRAF6, UNC93B1

Set: antigen processing and presentation of peptide antigen via mhc class ii
The process in which an antigen-presenting cell expresses a peptide antigen on its cell surface in association with an MHC class II protein complex. The peptide antigen is typically, but not always, processed from a whole protein. (Gene Ontology, GO_0002495)
Link: http://amigo.geneontology.org/amigo/term/GO:0002495
